beta-catenin destruction complex
Homo sapiens, Harmonizome dataset COMPARTMENTS Text-mining Protein Localization Evidence Scores

A cytoplasmic protein complex containing glycogen synthase kinase-3-beta (GSK-3-beta), the adenomatous polyposis coli protein (APC), and the scaffolding protein axin, among others; phosphorylates beta-catenin, targets it for degradation by the proteasome. (Gene Ontology, GO_0030877)

Set type: cellular component
Association: protein-cellular component associations from automated text-mining of biomedical literature
Measurement: association by text-mining

Genes (89):
AXIN1 SIAH1 GSK3B APC HNF4A CACYBP DVL1 AXIN2 LEF1 BTRC ANKRD6 CCND1 DVL3 FRAT1 WNT3A WNT4 LRP5 SKP1 NEURL2 CTNNB1 LRP6 CSN1S1 PPFIBP2 SIAH2 S100A12
HSPA6 HPGD FZD1 DOCK4 SPATA13 CSNK1E CDH1 S100P CUL1 BCL9 WNT1 STK4 PRP4K TLK1 MAP4K5 S100A1 PRKD3 USP15 PRKN MAP3K1 HSPH1 CSNK1D FZD9 TP53 S100A6
CHRD NLK DAB2 KCNIP4 TNKS2 S100B FZD6 CHKA KIFAP3 DYRK1A MARK2 JUN PTPA S100A7 PLK4 ICAM5 WNT5A SENP2 KIR3DL1 PTGS2 SDHAF2 HIPK2 MAPK8 ANXA3 EN1
CTNNBIP1 SMAD7 XPNPEP1 TNKS DVL2 ADAR NR4A2 OTX2 AR TNFRSF11A CDH11 SFRP1 MAPK14 HSPA1B
